# structural constituent of ascospore wall

Organism: Schizosaccharomyces pombe
Source: Gene Ontology annotations
Aspect: molecular function
Evidence codes: IDA direct assay

The action of a molecule that contributes to the structural integrity of an ascospore wall.

Genes annotated directly (1):
- isp3 (protein isp3): enables, IDA PMID:24623719

Identifier: GO:1990915
Parent terms: is a structural constituent of cell wall
